chloroquine CTD 00005645
Homo sapiens, Enrichr library DSigDB

Set type: genes related to a drug: targets, kinase assay hits, perturbation signatures and literature links
Resource: http://tanlab.ucdenver.edu/DSigDB/DSigDBv1.0/

Genes (32):
ATM, CCL2, CDKN1A, CXCL8, CYP1A2, CYP2C19, CYP2C8, CYP2C9, CYP2D6, CYP3A4, EGF, EGFR, EHMT2, ERBB2, ERBB3, HMBS, HSPA1B, IL1A, IL1B, IL2, IL6, LTB, MAP1LC3B, MUC1, NACC1,
RELA, SQSTM1, TDP1, TLR7, TLR9, TNF, TP53
